Organism: Homo sapiens
Source: ChEA3, Enrichr query co-occurrence library
Content: the 300 genes that most often appear with the factor in gene lists submitted for enrichment analysis

Co-occurring genes (299):
POU5F1, LIN28A, DNMT3B, ZFP42, ZIC3, CRIPTO, L1TD1, SALL4, CLDN6, PRDM14, MYCN, NANOG, NCOA3, HOOK2, DPPA4, SOX2, OTX2, AURKB, BHLHE40, JARID2, CYP2S1, ZIC2, LCK, ALPL, SLC7A3,
CRABP1, UTF1, NODAL, EGR1, SALL2, FZR1, TRIM71, FOXD3, LEFTY1, DPPA2, CXXC1, USP44, IFITM1, SEMA6A, ETV4, PMEL, FOS, PMAIP1, LEFTY2, VRTN, FOXH1, PHC1, EPCAM, HOOK1, GRM4,
CNMD, TRIML2, LRIG1, GDF3, SMPDL3B, CDH15, RBM47, ZIC5, GDF15, HMGA1, KRT8, SFRP2, CHEK2, APOE, CYP26A1, MYBL2, KIF1A, PDZD4, RCOR2, GLDC, LIN28B, GRB7, CAMKV, NR6A1, RBPMS2,
TERF1, MMP25, PKN1, TET1, TGIF1, HELLS, IGSF21, GAL, BMP7, KLF2, TUBB2B, LINGO1, PIM2, IGFBP2, GJA1, SOX3, TENT5B, DDIT4, SCNN1A, AP1M2, SPINT1, WFDC2, DDR2, KIT, KCNG3,
CLDN7, FGF4, ESRP1, TNFRSF8, EPHA1, BCL11A, PDPK1, JUN, HESX1, KDR, RASL11B, CGNL1, DLGAP3, PRSS8, PCDH1, PACSIN1, PXDN, PLPPR3, ZFP57, TCF7L1, HEY2, LARGE2, NR5A2, ITM2C, KCNK5,
CXCR4, POLR3G, B3GNT7, CECR2, BST2, SALL1, NMRK2, SBK1, CDKN1A, AASS, ARHGEF19, VASH2, TINAGL1, GLI1, KRT18, VSIG2, LHFPL3, IFITM3, SGK1, GLI2, UPP1, SEPHS1, SLC2A3, GCNT2, FZD5,
PODXL, RASGRP2, ID1, SEMA5B, ELF3, GRHL3, SPRY4, MELTF, ATF3, PPP1R1B, JPH3, GFPT2, KHSRP, TNFRSF12A, TESC, ID3, FZD9, GPC4, FADS1, TFCP2L1, COBL, CARHSP1, KIF5C, CACNA1A, GPR19,
SYT6, PIPOX, COL1A1, SALL3, DUSP6, LAMA1, NPPC, MOCOS, EPAS1, EPHX3, MYC, GATD3, BEND4, CA4, CKB, ETV5, COLEC11, GBX2, NELL2, SLC29A1, RAB17, CA2, NPTX2, GABRB3, MTA3,
CLDN3, COL18A1, CCN1, GPM6B, RAB25, SERPINB8, NR5A1, TNNI3, SOAT2, RARG, DUSP5, NKAIN1, MATK, FOXJ1, DHRS3, TCL1A, MSH6, PTP4A3, LAD1, TMEM125, HAS3, CHGA, TERT, LRCH4, ADM,
MT2A, EGR2, CA14, ST14, MYB, ATP1A2, TNNT1, RBPMS, NNAT, PDGFA, NR4A1, ARID3B, MDK, CXCL12, LGALS12, GRHL2, HHAT, LEF1, SLC30A3, ACTA1, IGDCC3, MEGF10, TRH, DMKN, PLP1,
SOCS3, CXCL10, CD9, ATCAY, TUBA4A, KLF4, NFE2L3, YBX2, SHISA2, PLAAT3, NIBAN1, ACOXL, PTPRZ1, NUP210, DLEC1, ACTA2, EPHA2, SOX15, DLK1, ISYNA1, CGN, OLFML3, FGFR1, SORL1, PALM3,
ECEL1, PARP1, SULF2, PYCARD, DPYSL2, ID2, HSPA2, CLDN4, S100G, ADD2, DDX25, LONP1, ACTN3, JADE1, PRDM1, CD24, SPARC, KCNK12, SLC27A2, LRAT, MYL7, NID2, FRAT2, RNF4

Transcription factor: ZSCAN10 (zinc finger and SCAN domain containing 10)
